# memantine

Organism: Homo sapiens
Source: DSigDB
Evidence: approved drug, PubChem bioassay activity

Targets (4):
- GRIN1 (glutamate ionotropic receptor NMDA type subunit 1): IC50 0.00095 uM; IC50 0.911 uM; IC50 1.02 uM; IC50 5.5 uM
- GRIN2A (glutamate ionotropic receptor NMDA type subunit 2A): IC50 0.00095 uM; IC50 0.911 uM; IC50 5.6 uM
- GRIN2B (glutamate ionotropic receptor NMDA type subunit 2B): IC50 1.02 uM; IC50 5.5 uM
- SLC22A1 (solute carrier family 22 member 1): IC50 27.2 uM
